Gene set: DG(18:1n7/0:0/22:6n3)
Species: Homo sapiens
Database: Harmonizome dataset HMDB Metabolites of Enzymes
Link: http://www.hmdb.ca/metabolites/HMDB56196
Set type: metabolite
Association: protein-metabolite associations by manual literature curation
Measurement: association by literature curation

Genes (108):
AGK AKAP13 ARAF ARHGAP29 ARHGAP45 ARHGEF2 ARHGEF28 AWAT1 AWAT2 BRAF CDC42BPA CDC42BPB CDC42BPG CDIPT CDS1 CDS2 CEL CHPT1 CIT DAGLA DAGLB DEF8 DGAT1 DGAT2 DGAT2L6
DGKA DGKB DGKD DGKE DGKG DGKH DGKI DGKK DGKQ GAL3ST1 GMIP KSR1 KSR2 LIPC LIPE LIPF LIPG LPL MOGAT1 MOGAT2 MOGAT3 MYO9B PCYT1A PGS1 PITPNM1
PLCB1 PLCB2 PLCB3 PLCB4 PLCD1 PLCD3 PLCD4 PLCE1 PLCG1 PLCG2 PLCH1 PLCH2 PLCZ1 PLEKHM1 PLEKHM3 PLPP1 PLPP2 PLPP3 PNLIP PNLIPRP1 PNLIPRP2 PNLIPRP3 PNPLA2 PNPLA3 PNPLA4
PRKCA PRKCB PRKCD PRKCE PRKCG PRKCH PRKCI PRKCQ PRKCZ PRKD1 PRKD2 PRKD3 RAF1 RAPGEF2 RASGRP1 RASGRP2 RASGRP4 RASSF1 ROCK1 ROCK2 SGMS1 SGMS2 SLC27A1 STAC3 TNS2
TRPC3 TRPC6 TRPC7 UNC13A UNC13B UNC13C VAV2 VAV3
